Lung V2 (HLCA)-ann Finest level-Pericytes
Homo sapiens, Enrichr library Azimuth 2023

Set type: marker genes of a cell type
Resource: https://azimuth.hubmapconsortium.org/

Genes (9):
GPX3, SPARCL1, COL4A1, COX4I2, TPM2, PDGFRB, SPARC, CALD1, IGFBP7
